Familial Benign Pemphigus
Homo sapiens, Harmonizome dataset DisGeNET Gene-Disease Associations

Link: https://www.disgenet.org/browser/0/1/0/C0085106
Set type: disease
Association: gene-disease associations curated from genetic association studies
Measurement: genetic association by data aggregation from genome-wide association and other genetic association studies

Genes (34):
- ACTB (actin beta)
- DNAH8 (dynein axonemal heavy chain 8)
- YY1 (YY1 transcription factor)
- PARP1 (poly(ADP-ribose) polymerase 1)
- MFAP4 (microfibril associated protein 4)
- SLC8A1 (solute carrier family 8 member A1)
- GABPA (GA binding protein transcription factor subunit alpha)
- NFE2L2 (NFE2 like bZIP transcription factor 2)
- ADRA1A (adrenoceptor alpha 1A)
- RPE65 (retinoid isomerohydrolase RPE65)
- HLA-B (major histocompatibility complex, class I, B)
- SP1 (Sp1 transcription factor)
- DSP (desmoplakin)
- COL11A2 (collagen type XI alpha 2 chain)
- TP63 (tumor protein p63)
- PXDNL (peroxidasin like)
- IRF6 (interferon regulatory factor 6)
- ORAI1 (ORAI calcium release-activated calcium modulator 1)
- UVRAG (UV radiation resistance associated)
- ATP2C1 (ATPase secretory pathway Ca2+ transporting 1)
- LRP1 (LDL receptor related protein 1)
- NOTCH1 (notch receptor 1)
- IVL (involucrin)
- TPO (thyroid peroxidase)
- ATP2A2 (ATPase sarcoplasmic/endoplasmic reticulum Ca2+ transporting 2)
- PPARA (peroxisome proliferator activated receptor alpha)
- PMAIP1 (phorbol-12-myristate-13-acetate-induced protein 1)
- GDE1 (glycerophosphodiester phosphodiesterase 1)
- SLURP1 (secreted LY6/PLAUR domain containing 1)
- CASP3 (caspase 3)
- ERBB2 (erb-b2 receptor tyrosine kinase 2)
- CXCL8 (C-X-C motif chemokine ligand 8)
- AGT (angiotensinogen)
- CKAP4 (cytoskeleton associated protein 4)
